Gene list: PMC2688657__F3
Species: Homo sapiens
Database: Harmonizome dataset PFOCR Pathway Figure Associations 2023
Description: Apoptosis pathway (Pathway Figure Optical Character Recognition, )
Study: PMC2688657
Link: https://pfocr.wikipathways.org/figures/PMC2688657__F3.html
Set type: pathway

Genes (15):
- ATM (ATM serine/threonine kinase)
- BAD (BCL2 associated agonist of cell death)
- BAX (BCL2 associated X, apoptosis regulator)
- BCL2 (BCL2 apoptosis regulator)
- BID (BH3 interacting domain death agonist)
- CASP3 (caspase 3)
- CASP6 (caspase 6)
- CASP7 (caspase 7)
- CASP8 (caspase 8)
- CASP9 (caspase 9)
- FADD (Fas associated via death domain)
- FAS (Fas cell surface death receptor)
- KRT18 (keratin 18)
- PTEN (phosphatase and tensin homolog)
- TRADD (TNFRSF1A associated via death domain)
